# Ganglioside GD2 (d18:1/25:0)

Organism: Homo sapiens
Source: Harmonizome dataset HMDB Metabolites of Enzymes
Set type: metabolite
Association: protein-metabolite associations by manual literature curation
Measurement: association by literature curation

Genes (39):
- B3GALT5 (beta-1,3-galactosyltransferase 5)
- B3GNT5 (UDP-GlcNAc:betaGal beta-1,3-N-acetylglucosaminyltransferase 5)
- CD1A (CD1a molecule)
- CD1B (CD1b molecule)
- CD1C (CD1c molecule)
- CD1D (CD1d molecule)
- CD1E (CD1e molecule)
- CPTP (ceramide-1-phosphate transfer protein)
- GBA2 (glucosylceramidase beta 2)
- GBGT1 (globoside alpha-1,3-N-acetylgalactosaminyltransferase 1 (FORS blood group))
- GLTP (glycolipid transfer protein)
- GLTPD2 (glycolipid transfer protein domain containing 2)
- GM2A (ganglioside GM2 activator)
- GPAA1 (glycosylphosphatidylinositol anchor attachment 1)
- LBP (lipopolysaccharide binding protein)
- NPC2 (NPC intracellular cholesterol transporter 2)
- PIGA (phosphatidylinositol glycan anchor biosynthesis class A)
- PIGB (phosphatidylinositol glycan anchor biosynthesis class B)
- PIGC (phosphatidylinositol glycan anchor biosynthesis class C)
- PIGF (phosphatidylinositol glycan anchor biosynthesis class F)
- PIGG (phosphatidylinositol glycan anchor biosynthesis class G (EMM blood group))
- PIGH (phosphatidylinositol glycan anchor biosynthesis class H)
- PIGK (phosphatidylinositol glycan anchor biosynthesis class K)
- PIGL (phosphatidylinositol glycan anchor biosynthesis class L)
- PIGM (phosphatidylinositol glycan anchor biosynthesis class M)
- PIGN (phosphatidylinositol glycan anchor biosynthesis class N)
- PIGO (phosphatidylinositol glycan anchor biosynthesis class O)
- PIGP (phosphatidylinositol glycan anchor biosynthesis class P)
- PIGQ (phosphatidylinositol glycan anchor biosynthesis class Q)
- PIGS (phosphatidylinositol glycan anchor biosynthesis class S)
- PIGT (phosphatidylinositol glycan anchor biosynthesis class T)
- PIGU (phosphatidylinositol glycan anchor biosynthesis class U)
- PIGV (phosphatidylinositol glycan anchor biosynthesis class V)
- PIGW (phosphatidylinositol glycan anchor biosynthesis class W)
- PIGX (phosphatidylinositol glycan anchor biosynthesis class X)
- PIGY (phosphatidylinositol glycan anchor biosynthesis class Y)
- PIGZ (phosphatidylinositol glycan anchor biosynthesis class Z (Gwada blood group))
- PLEKHA8 (pleckstrin homology domain containing A8)
- PLEKHA8P1 (pleckstrin homology domain containing A8 pseudogene 1)

Link: http://www.hmdb.ca/metabolites/HMDB04934
